rosuvastatin
Homo sapiens, Harmonizome dataset CTD Gene-Chemical Interactions

Link: http://ctdbase.org/detail.go?type=chem&acc=C422923
Set type: chemical
Association: gene-chemical associations by manual literature curation
Measurement: association by literature curation

Genes (11):
- ABCB11 (ATP binding cassette subfamily B member 11)
- ABCC2 (ATP binding cassette subfamily C member 2)
- ABCG2 (ATP binding cassette subfamily G member 2 (JR blood group))
- APOA1 (apolipoprotein A1)
- APOB (apolipoprotein B)
- BCL2 (BCL2 apoptosis regulator)
- CASP3 (caspase 3)
- CAT (catalase)
- CRP (C-reactive protein)
- NOS3 (nitric oxide synthase 3)
- SLCO1B1 (solute carrier organic anion transporter family member 1B1)
